limb bud formation (GO:0060174)
Danio rerio, FishEnrichr library GO Biological Process GeneRIF

Set type: genes linked to the term through PubMed papers that mention both

Genes (12):
rnf2 osr1 tbx5a shox lbhl otx2b osr2 pax1b scube3 fgf24 nipblb and1
